Gene list: nutritional
Species: Homo sapiens
Database: Harmonizome dataset GeneRIF Biological Term Annotations
Set type: biological term
Association: gene-biological term associations from literature-supported statements describing functions of genes
Measurement: association by literature curation

Genes (72):
GC, RETN, CALCR, SAA1, PDK4, SLC15A1, SLC52A3, LPIN1, ADIPOQ, FGF21, IGFBP2, UCP2, GHRL, SFRP5, IGF1, CST3, CFH, DLK1, S100B, TNF, PON2, GDF15, PCYT2, PON1, ARMS2,
NR1H2, TNFSF10, SREBF1, CRP, NFE2L2, CSN1S1, HSPA7, TP53, GSK3B, SIRT1, CD14, SHBG, SERPINE1, POMC, FABP4, IGFBP1, FGF23, NR1H3, SOST, LEPQTL1, S100A9, SOD2, PON3, IAPP, IL10,
CYP2E1, LEP, S100A8, PDK2, SLC6A4, MTHFR, GHR, IL12A, LEPR, WNT5A, FGF19, ALB, AMY1A, PRLR, FAM3D, AGRP, TTR, PGM1, PRKACA, IL12B, IL6, IL23A
